Organism: Caenorhabditis elegans
Source: WormEnrichr library GO Biological Process GeneRIF Predicted zscore
Set type: genes predicted for the term from their co-expression with genes already linked to it

Genes (200):
F20A1.4, F19C6.3, ida-1, tmc-1, ckr-2, egl-19, cha-1, ptp-3, trp-2, DH11.5, lev-10, F54C9.7, tpa-1, unc-18, nep-21, unc-2, snt-1, pkc-1, egl-2, unc-104, unc-36, lgc-46, gpa-7, sbt-1, tax-6,
pghm-1, unc-41, C03H5.6, mfsd-6, F32B5.7, lin-14, F28E10.1, pitp-1, nanp-1, kcc-2, ptl-1, bug-1, gar-1, scd-2, gnrr-4, W05H12.1, lge-1, mec-1, nrsn-1, cest-19, unc-80, unc-13, dkf-2, unc-16, F21D12.3,
shl-1, atln-2, unc-79, rgs-6, frm-3, unc-17, unc-77, cab-1, glc-3, unc-25, egl-8, lgc-58, saeg-1, olrn-1, T28D6.5, drn-1, pll-1, sue-1, lec-3, sul-2, nep-26, lfi-1, dmsr-1, plc-1, mpz-1,
kin-1, eat-4, tag-180, F10E7.9, rbf-1, pde-1, nssp-70, npr-16, unc-1, pdfr-1, ZK265.7, rimb-1, cal-4, aex-3, rpy-1, twk-39, flp-1, cpna-5, twk-2, nep-11, glb-25, unc-58, avr-14, glr-5, frm-8,
egl-10, nhr-1, npr-7, inx-1, nrx-1, unc-73, nca-2, mca-3, dgk-5, ilcr-1, T12A7.2, mgl-2, gbb-1, marc-5, daf-5, ncx-4, daf-37, unc-7, npr-3, aat-5, egl-21, hif-1, madd-4, jip-1, dgk-1,
seb-3, C26D10.6, F54G2.1, unc-9, mgl-3, K05F1.6, gpcp-1, dgk-3, cdka-1, sipa-1, tbc-16, prhg-1, lgc-50, lim-9, VM106R.1, unc-31, clip-1, Y54G2A.26, ccb-1, camt-1, syd-1, tom-1, dmsr-8, fmil-1, srsy-2,
gar-2, jnk-1, ubc-17, nlp-14, slo-1, cho-1, kvs-3, qui-1, lgc-56, unc-64, unc-43, amt-3, snt-4, ckr-1, jph-1, dop-2, klu-1, cah-6, unc-103, abts-3, rab-3, pde-3, klp-4, ubc-21, cla-1,
npr-2, dyn-1, lgc-39, acy-2, gbb-2, rga-6, dop-5, trk-1, H10E21.5, unc-10, F25E5.16, pde-4, ZK721.3, kin-2, tyra-3, arcp-1, clh-2, ZC581.9, exp-2, kcnl-1, tbc-8, grk-2, sol-1, rhgf-1, slo-2

Set: positive regulation of neurotransmitter secretion (GO:0001956)
